# lipid phosphorylation (GO:0046834)

Organism: Drosophila melanogaster
Source: FlyEnrichr library GO Biological Process 2018
Set type: genes annotated to a Gene Ontology biological process

Genes (15):
- fab1 (fab1 kinase)
- fwd (four wheel drive)
- Mulk (Multi-substrate lipid kinase)
- Pi3K21B (Pi3K21B)
- Pi3K59F (Phosphatidylinositol 3-kinase 59F)
- Pi3K68D (Phosphatidylinositol 3-kinase 68D)
- Pi3K92E (Phosphatidylinositol 3-kinase 92E)
- Pi4KIIalpha (Phosphatidylinositol 4-kinase II alpha)
- Pi4KIIIalpha (Phosphatidylinositol 4-kinase III alpha)
- PIP4K (Phosphatidylinositol 5-phosphate 4-kinase)
- rdgA (retinal degeneration A)
- Socs16D (Suppressor of Cytokine Signaling at 16D)
- Socs36E (Suppressor of cytokine signaling at 36E)
- Socs44A (Suppressor of Cytokine Signaling at 44A)
- Ttc7 (Tetratricopeptide repeat domain 7)
